Deafness X-linked DFN3
Homo sapiens, Enrichr library Rare Diseases AutoRIF Gene Lists

Set type: genes associated with a disease
Resource: https://amp.pharm.mssm.edu/geneshot/

Genes (9):
- BOK (BCL2 family apoptosis regulator BOK)
- CHM (CHM Rab escort protein)
- EFNB2 (ephrin B2)
- NDP (norrin cystine knot growth factor NDP)
- PAX2 (paired box 2)
- POU3F4 (POU class 3 homeobox 4)
- RPS6KA6 (ribosomal protein S6 kinase A6)
- SOX2 (SRY-box transcription factor 2)
- TBX1 (T-box transcription factor 1)
